Curated Gene Ontology annotations of one organism
Evidence codes: EXP inferred from experiment; IDA direct assay; IPI physical interaction; ISS sequence or structural similarity; ND no data

extracellular region (cellular component, GO:0005576)
- L0PIN3 ([Thr6]-bradykinyl-Val,Asp): located in, IDA PMID:24394432
- L0P3K3 (Medusin-DA1): located in, EXP PMID:23415652
- O93454 (Plasticin-DA1): located in, EXP PMID:15222751
- O93456 (Dermorphin peptides): located in, ISS
- P83455 (Tryptophyllin-1): located in, EXP PMID:14687697
- P0DTD5 (Dermaseptin-DA4): located in, EXP PMID:19843179

defense response (biological process, GO:0006952)
- O93456: involved in, ISS

negative regulation of artery smooth muscle contraction (biological process, GO:1905655)
- L0PIN3: involved in, IDA PMID:24394432

neuropeptide signaling pathway (biological process, GO:0007218)
- O93456: involved in, ISS

positive regulation of small intestine smooth muscle contraction (biological process, GO:1904349)
- L0PIN3: involved in, IDA PMID:24394432

positive regulation of uterine smooth muscle contraction (biological process, GO:0070474)
- L0PIN3: involved in, IDA PMID:24394432

B1 bradykinin receptor binding (molecular function, GO:0031712)
- L0PIN3: enables, IDA PMID:24394432

B2 bradykinin receptor binding (molecular function, GO:0031713)
- L0PIN3: enables, IDA PMID:24394432

identical protein binding (molecular function, GO:0042802)
- O93455 (Dermaseptin PD-3-7): enables, IPI with UniProtKB:O93455 PMID:19765079

molecular_function (molecular function, GO:0003674)
- P83455: enables, ND

opioid peptide activity (molecular function, GO:0001515)
- O93456: enables, ISS

Organism: Agalychnis dacnicolor
